# miR-374b-5p

Organism: Mus musculus
Source: TargetScan Mouse
Method: predicted from conserved seed matches in 3' UTRs; 8mer sites are usually the strongest, then 7mer-m8 and 7mer-A1

Predicted targets whose best site is 7mer-1a (83):
9330159F19Rik, Apc, Arhgef12, Ark2c, Atf2, Bend4, Calcoco1, Cda, Cep170, Cerk, Chtop, Cyth3, Daam1, Dcun1d1, Ddx31, Dgat2, Echdc1, Eif2b3, Erc1, Fat1, Filip1l, Glis3, Gpt2, Gpx4, Gramd4,
H3f3a, Ing2, Iqck, Itgb1bp1, Krr1, L1cam, Lig3, Llgl2, Lrrc4c, Mapk1ip1l, Mapre2, Mat2a, Mecom, Mia2, Mrpl47, Mzt1, Necab1, Ngf, Nln, Nt5c2, Nup35, Nxpe3, Pabpc1, Papln, Pdgfc,
Pfdn1, Pitx1, Plekhf2, Ppp4r1, Prorsd1, Prrc2a, Psmb4, Rab22a, Rasa1, Rbm38, Rcor1, Rrp1b, Rtn4rl1, Septin7, Sh3bp5, Slc16a1, Slc25a33, Slc30a5, Smarcc1, Sp5, Sspn, St7l, Stk4, Swt1, Tcf20,
Tlr4, Tnks2, Txn1, Ube2w, Usp15, Zfp24, Zfp710, Zfp91

Predicted targets whose best site is 7mer-m8 (320):
Msn, Fosb, Insyn2a, Mars2, Tcf12, Hoxd11, Cebpb, Foxo1, Crispld1, Bsdc1, Klf3, Ppp1r3f, Zfp217, Il1rapl1, Pcgf3, Qki, Zbtb38, Zdhhc9, Tra2b, Ensa, Slit3, Spag9, Hcfc1, Sp1, Smad6,
Ppp2r5c, Sos1, Sema5a, Shisa6, Atp8b2, Slc5a7, Cdk17, Hunk, Tcf4, Klf7, Phf21a, Igsf10, Arhgef10l, Pigb, Aff4, Msx1, Nhsl1, Csmd2, Dyrk1a, Syp, Rab1a, Slc38a3, Zeb2, Gramd1b, Ncoa2,
Dip2c, Nrg1, Rc3h2, Slc18a2, Fam131b, Ldlrad4, Sertad2, Adnp, Pura, Srebf1, Shoc2, Bace1, Rc3h1, Fbxl14, Mpp2, Nfia, Ccne2, Mex3c, Tlx3, Srpk2, Taf3, Pappa2, Pcnx1, Bzw1, Met,
Arl2bp, Cebpa, Hoxa11, Asb14, Hlf, Map3k5, Actn4, Phactr2, Efnb2, Zcchc24, Nmt1, Brinp3, Dlgap1, Cemip, Pou4f2, Relch, Kcnh5, Scyl2, Tead3, Sp4, Scn5a, Adam12, Barhl2, Mylk4, Tafa1,
Lats1, Pten, Cdh20, Bhlhe40, Abce1, Eif3a, Mex3a, Rufy2, Nfix, Fmr1, Gpr101, Crtc2, Onecut1, Gtpbp1, Chrdl2, Sap30, Lrig1, Fam78b, Ccnl1, Pdlim5, Rai1, Pik3ca, Prkce, Aff1, Amd1,
Plxna2, Setd2, Pde4b, Tfap4, Rab10, Atp1b4, Zdhhc20, Tenm3, Hdhd2, Desi1, Nr4a2, Cnot2, Dclk1, Cdc42bpg, Pdpk1, Mgat4a, Nfkbiz, Nipbl, Bmp3, Cald1, Ppp2r2c, Rbm27, Acsl6, Ptprg, Cntn4,
Cttnbp2nl, Nr4a3, Scai, Prima1, Wnt5b, Dnaaf9, St8sia4, Snf8, Slc6a5, Wnt3, Hgf, Rnf11, Fgf9, Ssh1, Rnf214, Rbm15b, St8sia2, Etv6, Trappc8, Rnf44, Esrrg, Amd2, Mbnl2, Kdr, Kirrel1,
Lmo4, Eif3j1, Rap1b, Pde4d, Fzd5, Foxp1, Nr3c1, Arhgef40, Gpc6, Cxadr, Etv3, Il15ra, Ccdc47, Mob4, Cadm1, Plxnc1, Zcchc14, Sntb1, Bmper, Ncoa1, Zer1, Cnot6, Agfg2, Map2, Il2,
Ankrd50, Pmepa1, Fezf1, Nfib, Mrtfa, Chrm2, Fam13c, Tle4, Dlg3, Dnajc6, Nhlh2, Vamp2, Smarca5, Nptx2, Metrnl, Numbl, Zfp516, Tet2, Ksr2, Prox1, Sf1, Taok1, Taf12, Fgfr2, Prrx1,
Spry2, Zbtb20, Mlx, Rab2a, Rps6ka3, Braf, Fbxo42, Zfr, Fgf18, Syne1, Nppc, Dmd, Gpr161, Ntn1, Tafa2, Tmem38b, Strn, Syt1, Zc3h7b, Prdm11, Ahsa2, Cd47, Lrrc71, Fkbp1a, Rbsn,
Cdc73, Mef2d, Gopc, Ppp1r2, Ppp6r1, Prkcd, Inhbb, Paxip1, Prrc2c, Prkg1, Ndst1, Slitrk3, Nrde2, Ttll7, Cilk1, Creb1, Mindy2, Brd10, Pappa, Ttbk2, Fgf20, Rer1, Dennd4a, Trpv3, Nova1,
Zbtb34, Cngb1, Mex3b, Hapstr1, Vwc2, Msi2, Ap1s3, Bbx, Gnb2, Edar, Dipk2a, Scn2b, Ube2e3, Hs2st1, Gpm6a, Fgf12, Nog, Gata3, Tmem161b, Mecp2, Dcaf6, Taok2, Eif4g2, Slc6a17, Nlgn1,
Cbx4, Ndufb2, Plpp3, Osbp, Epha8, Smarcad1, Cdyl2, Gabpb2, Arid2, Ube2h, Clip4, Prok2, Rab38, Setd1b, Srcin1, Adcy1, Rnf222, Lhx5, Adgrl2, Csrnp3

Predicted targets whose best site is 8mer (315):
Rora, Tbl1xr1, Ikzf2, Pknox1, Hspa4, Sec23a, Brwd3, Sim1, Hes1, Tlcd4, Reep3, Dnajc22, Cpox, Socs4, Heg1, Rnf38, Foxg1, Cdc42bpb, Cops2, Klhl29, Mapk6, Cyp7a1, Yod1, Myt1l, Mmp14,
Mettl3, Rorb, Dmxl1, Fam222b, 1110004F10Rik, Plk4, Helz2, Kif20a, Zng1, Ltbp1, Rala, Btbd7, Lca5, Klf8, Hectd1, Pikfyve, Tanc2, Tmtc1, Larp1, Sc5d, Tex12, Ostf1, Dusp6, Abr, Ranbp9,
Tdo2, Mip, Pitx2, Eya4, Spast, Trp53inp1, Lrif1, Tacc1, Adcyap1, Iqsec1, Sp110, Gnpda2, Dcbld1, Tbc1d19, Med12l, Pde7b, Mospd2, Arhgap23, Vcan, Cep350, Srsf5, Cacnb2, Slco2a1, Gpr141, Golga1,
Ski, Klhl41, Onecut2, Wdr72, Atxn7, Myo9a, Rad21, Lrp6, Snx4, Mkln1, Capza2, Nfyb, Nrg2, Eif2s2, Ntf3, Csmd1, Tnrc6a, Esyt2, Txlnb, Prdm5, Dcaf1, Itga8, Zdhhc5, Kctd19, Ric1,
Rfx4, Ahdc1, Wdr37, Adrb1, Styx, Ythdf1, Ccdc162, Wnt5a, Tbx4, Stk38l, Cand1, C9orf72, Shank3, Dek, Nkx2-2, Foxd3, Sike1, A1cf, Neo1, Pde10a, Atmin, Coa6, Tet3, Bola3, Irf2bp2,
Meis1, Glrx2, Sema3d, Bmp2, Lpar1, Camsap2, Iqsec2, Nuak1, Med23, Hectd4, Crim1, Rfx3, Zfp37, Cadm2, Lratd1, Anln, Il10, Acvr2b, Cyp26b1, Grin2b, Gpr50, Mtmr12, Armcx5, Pptc7, Hoxa10,
Eif5a2, Inhba, Elavl4, Trmt9b, Kat6a, Glg1, Ptchd4, Wdr11, Hr, Arhgap5, Gng10, Edc3, Larp4b, Gm29394, 3110021N24Rik, Dennd2d, Cdk5rap2, Rnf14, Itga4, Rab21, Rab35, Ppm1k, Nkain3, Htr1f, Stim2,
Zbtb43, Tbc1d9, Vegfc, Ccl22, Azi2, Pdk4, Styx-ps, Strbp, Sntg1, Tat, Prrg1, Plekhh2, Pld5, Mkx, Galnt11, Ppargc1a, Atxn1, Abat, Gadd45a, Herc2, Nudcd1, Mylk, Ube3a, Srsf7, Sema3a,
Numb, Adam10, Hoxd13, Ctnnd1, Ust, Zbtb46, Tmc7, Pde6a, Map2k4, Mettl21a, Rsf1, Fnip1, Lrrtm2, Ascl1, Chd7, Mstn, Lmo7, Fzd8, Slc24a2, Ppp2r3a, Zswim6, Lemd3, Tmem108, Ccdc158, Nr1d2,
Neurod1, En1, Rgs7bp, Nhlrc2, Ddx25, Bicc1, Peli1, Rgs21, Ccr1, Gpr12, Lrch1, Gabra1, Ppm1d, Vsnl1, Tbc1d23, Gbe1, Dach1, Crk, Ntrk3, Kansl1l, Sp3, Atp6ap2, Tfdp1, Rasa2, Fbxo32,
Hoxb2, Med13, Tmem248, Zfp236, Il22, Arl15, Gmpr, Hivep1, L3hypdh, Syde2, Rfx7, Foxd2, Chst4, Atad2, Hapln1, Gm28635, Rbm26, Stmn2, Fut9, Nxph1, Pard6b, Gm20503, Pfkfb2, Dnmt3a, Pgap1,
Arglu1, Kcnb2, Kera, Map2k6, Celf4, Akt1, Kcnn3, Taf5l, Atp1a1, Pals1, Faf2, Nr2f2, AI593442, Trappc13, Epha4, Ccdc126, Pkn2, Zfp423, Abca8b, Washc4, Gm43517, Snx17, Nrn1, Il22b, Cpeb4,
Pcdha10, Grxcr1, Parp8, Pmpcb, Arcn1, Ttpal, Nfil3, Tcerg1, Ocrl, Purg, Sox4, Gucy2f, Lin9, Mpi, Zhx1
